Organism: Mus musculus
Source: MSigDB 2026.2.Mm, Mammalian Phenotype Ontology

Members (9):
Lpar1, Lama4, Erbb3, Large1, Ngfr, Serpine2, Sox10, Pex10, Nrg1

Gene set: MP_DECREASED_SCHWANN_CELL_NUMBER
fewer than normal number of cells that sheath the axons of the peripheral nervous system
Exact source: MP:0001107
